Organism: Schizosaccharomyces pombe
Source: PomBase single-locus phenotype annotations

Genes whose perturbation gives this phenotype (1):
- mcs6 (transcription factor TFIIH associated cyclin-dependent protein kinase Mcs6): mcs6delta (deletion, microscopy) PMID:8557037

Phenotype: inviable after spore germination, multiple cell divisions, septated cell with condensed chromatin
A phenotype in which a spore germinates to produce a cell that contains one or more septa, has condensed chromatin, and undergoes two or more rounds of cell division, and then dies.
Identifier: FYPO:0005185
Synonyms: inviable following spore germination, multiple cell divisions, septated cell with condensed chromatin; inviable germinated spore, multiple cell divisions, septated cell with condensed chromatin; lethal after spore germination, multiple cell divisions, septated cell with condensed chromatin
Parent terms: is a inviable after spore germination, multiple cell divisions
